GO term: regulation of T cell anergy
Species: Mus musculus
Database: Gene Ontology annotations
Description: Any process that modulates the frequency, rate, or extent of T cell anergy.
Identifier: GO:0002667
Synonyms: regulation of T lymphocyte anergy; regulation of T-cell anergy; regulation of T-lymphocyte anergy
Parent terms: is a regulation of T cell tolerance induction; is a regulation of lymphocyte anergy
Regulates: regulates T cell anergy
Child terms with annotated genes: negative regulation of T cell anergy (1); positive regulation of T cell anergy (5)
Aspect: biological process
Evidence codes: IMP mutant phenotype

Genes annotated directly (3):
- Foxp3 (forkhead box P3): involved in, IMP PMID:17377532
- Phlpp1 (PH domain and leucine rich repeat protein phosphatase 1): involved in, IMP PMID:21498666
- Runx1 (runt related transcription factor 1): involved in, IMP PMID:17377532

Further genes annotated to more specific terms (5):
- Cd86 (CD86 antigen)
- Cd3e (CD3 antigen, epsilon polypeptide)
- Nr5a2 (nuclear receptor subfamily 5, group A, member 2)
- Cblb (Cbl proto-oncogene b)
- Itch (itchy, E3 ubiquitin protein ligase)
